GO term: manganese ion binding
Species: Drosophila melanogaster
Database: Gene Ontology annotations
Description: Binding to a manganese ion (Mn).
Identifier: GO:0030145
Synonyms: manganese binding; Mn binding
Parent terms: is a transition metal ion binding
Aspect: molecular function
Evidence codes: IBA biological aspect of ancestor; IDA direct assay; IEA electronic annotation

Genes annotated directly (1):
- C1GalTA (Core 1 Galactosyltransferase A): enables, IDA PMID:35504880

Genes annotated directly: enables, IEA (20):
- Xxylt (Xyloside xylosyltransferase)
- Mgat1 (Mannosyl (alpha-1,3-)-glycoprotein beta-1,2-N-acetylglucosaminyltransferase)
- S-Lap2 (Sperm-Leucylaminopeptidase 2)
- S-Lap1 (Sperm-Leucylaminopeptidase 1)
- S-Lap8 (Sperm-Leucylaminopeptidase 8)
- S-Lap3 (Sperm-Leucylaminopeptidase 3)
- CG32454 (uncharacterized protein)
- S-Lap7 (Sperm-Leucylaminopeptidase 7)
- DCP2 (Decapping protein 2)
- alph (alphabet)
- Dip-C (Dipeptidase C)
- grsm (granny smith)
- S-Lap4 (Sperm-Leucylaminopeptidase 4)
- mre11 (meiotic recombination 11)
- Nil (Nilkantha)
- Dip-B (Dipeptidase B)
- loopin-1 (loopin-1)
- S-Lap5 (Sperm-Leucylaminopeptidase 5)
- CG9581 (uncharacterized protein)
- rdgC (retinal degeneration C)

Genes annotated directly: enables, IBA (5):
- Sod2 (Superoxide dismutase 2 (Mn))
- Pepck1 (Phosphoenolpyruvate carboxykinase 1)
- arg (arginase)
- Fen1 (Flap endonuclease 1)
- Pepck2 (Phosphoenolpyruvate carboxykinase 2)
